Compound: carboxylated glucosamine
Species: Homo sapiens
Database: DSigDB
Evidence: ChEMBL activity

Targets (1):
- MMP9 (matrix metallopeptidase 9)
